Transcription factor: ZNF558 (zinc finger protein 558)
Species: Homo sapiens
Database: ChEA3 tissue library, hematopoietic
Content: genes co-expressed with the factor in samples of this tissue

Co-expressed genes (300):
UGT1A12P AC114814.2 KRT18P52 AP001331.1 RP11-1081M5.3 RP11-45M22.4 KRT18P37 ABHD14A-ACY1 ADCYAP1 WDR43 RP11-123C21.3 DISC1 DHX35 LL0XNC01-240C2.1 OR51V1 DAPK3 ARL15 SCAMP3 CBX1P5 RP11-252A24.2 ACY1 H2BW2 PARP15 PTP4A2P2 RAI2
USP33 ALG1L6P ANAPC4 GLYATL1 PAIP2 GSTA9P POMT2 TMEM44 ATXN7L2 TMPRSS2 MOSMO FSTL4 SUDS3 HAT1 UBE2J2 MYSM1 MLLT11 NOD1 RP11-487E1.2 UBR5 CNST RP11-861E21.3 CFAP91 WRAP73 OR4F13P
AC066615.1 FER1L5 RPL36AP10 AC109829.2 AL137860.1 FRG1EP EIF4BP2 ARIH2OS LEPROT BMS1P22 ARMC8 RP4-791K14.2 KCTD13 VWA2 RP11-762H8.2 PKIG STAG3L1 ANKRD36B ATP6V0A2 TRIM36 ILKAP AFG2B OGT PRR14 XPOTP1
SULT1A2 GMPPA SVOP GMPR2 FRG1JP MAD1L1 FAM193B KLF17 MIEN1 NR2C2 MEGF8 AMPH MDC1 AC008810.1 AL135745.1 RNF139 RP11-124L9.2 TBC1D22A AC006116.20 ZNF397 DHX38 RPS19BP1 GCKR EXT1 RGR
CLBA1 ARHGAP42P5 VCL NPAP1P2 APPL2 PABIR2 NPM1P30 IGSF22 RAB33B DRAXIN NALF1 EFCAB13 VN1R110P IGSF11 LDHAL6CP ESCO1 UGT2B4 RPL21P13 BLCAP REC8 PRR27 RNF180 TPH1 CTD-2542C24.3 CASD1
PNMA2 ZBTB8B MLPH AL137164.1 CXADRP3 PLPP2 DMC1 RP13-198D9.4 DFFB SLC7A9 RP11-165N19.2 RSL24D1 MPP4 EEF1A1P19 ZBTB42 B3GALT1 ZNF812P TMPRSS12 STKLD1 ZNF431 PSTK IFT20 SYCP1 OR13I1P FN3K
TMEM200B NDUFB5 A1BG FAM227A SPATA6L CD46P1 CTB-16J4.1 ALDH1L1 PPP1R3G MAP3K12 PLEKHA4 OTUD7B DHX16 PDLIM3 DELEC1 RP11-526A4.1 PAK6 FRG1HP COX18 LCTL RP11-484L7.1 SH2D3A NADK2 ANKRD62 CHRNG
AMD1P4 TRDMT1 ALMS1P1 GDPD1 KCNE4 RBM7 CCDC24 LRRC37A14P SNX4 PLA2G2D SLC67A1 STXBP6 DET1 TSPAN10 CTC-543D15.1 KCNN3 OR7E87P CACNG8 AL353662.1 CA5A MOCS3 SOCS5P2 RP11-333E13.4 C2orf15 RGS17
TOGARAM1 SYNE4 AP1G2 GTF2IRD2P1 EXTL3 LRRC36 TMEM38A CTD-2351A8.1 NECTIN4 RP11-361A21.3 TYRO3 PLD5 NFU1P2 LRRC74B OSTF1P1 GREB1 POU5F1P4 AHSA2P RP11-111G20.3 SLC9C1 HMGB1P19 TPTEP1 RP11-347C12.3 RP4-635E18.9 RPL7P50
RP11-20O24.1 FAM3A ITGAE CDS2 AC009310.1 FAM27D1 DOC2B CYP3A43 PRR23C PLCD3 RP11-18O15.1 DACT3 STAC2 ZNF169 RP11-335M9.1 RP3-449O17.1 SELENOK RPS27P5 SHH VSTM4 VWC2 AARD S100G SLC24A2 IYD
ARCN1 RP11-490K7.1 CCDC157 RP11-267J23.1 CFAP74 SPINK9 BBS9 CYP4B1 RADIL NMUR2 MAPK8IP2 RCC2P2 AC132008.1 GU182354.3 KRTAP5-14P AP000351.4 CH17-184J24.5 RP11-483E23.12 RP11-536P16.11 FXYD6P3 RP11-627K11.5 RP11-17E15.1 TSPY21P IGHVII-62-1 RP11-529J17.5
AC005042.1 AC006499.9 AC007322.5 AC008622.1 AC008641.1 AC011380.1 AC012363.1 AC016734.1 AC018902.1 AC022210.1 AC026449.1 AC055866.1 AC069499.1 AC073130.2 AC091304.1 AC098784.1 AC104581.1 AC105009.1 AC126407.1 AL049872.1 AL138751.1 AL158839.1 AL356135.1 AP001888.1 CR759815.1
